GOBP_OUTER_DYNEIN_ARM_ASSEMBLY
Homo sapiens, MSigDB 2026.2.Hs, GO biological process

outer dynein arm assembly

Exact source: GO:0036158

Members (21):
DAW1 DNAAF8 DNAL1 DNAI1 DNAH8 DNAAF19 DNAAF6 ZMYND10 DNAH5 DNAAF11 DNAAF1 DNAH17 DNAAF4 ODAD1 DNAAF5 ODAD2 CLXN ODAD4 DNAI2 CCDC63 ODAD3
